GO term: zymogen granule
Species: Canis lupus familiaris
Database: Gene Ontology annotations
Description: A membrane-bounded, cytoplasmic secretory granule found in enzyme-secreting cells and visible by light microscopy. Contain zymogen, an inactive enzyme precursor, often of a digestive enzyme.
Identifier: GO:0042588
Parent terms: is a secretory granule
Child terms with annotated genes: zymogen granule membrane (9)
Aspect: cellular component
Evidence codes: IEA electronic annotation; ISS sequence or structural similarity

Genes annotated directly (2):
- CUZD1 (CUB and zona pellucida like domains 1): located in, IEA
- DNASE1 (deoxyribonuclease 1): located in, ISS; IEA

Further genes annotated to more specific terms (8):
ANXA4, GP2, SCAMP1, SLC30A2, STXBP2, SYCN, TMED10, VAMP8
